Organism: Homo sapiens
Source: miEAA, GO Annotations indirect mature (part 1 of 2)

microRNAs (1715):
hsa-miR-7114-3p, hsa-miR-660-5p, hsa-miR-1285-3p, hsa-miR-6747-3p, hsa-miR-6787-5p, hsa-miR-1247-3p, hsa-miR-4325, hsa-miR-7152-5p, hsa-miR-4428, hsa-miR-6777-5p, hsa-miR-579-3p, hsa-miR-6514-5p, hsa-miR-4275, hsa-miR-2467-5p, hsa-miR-1323, hsa-miR-548j-5p, hsa-miR-23b-5p, hsa-miR-6085, hsa-miR-106b-3p, hsa-miR-3129-5p, hsa-miR-6737-5p, hsa-miR-4761-5p, hsa-miR-4784, hsa-miR-3196, hsa-miR-5692c,
hsa-miR-3159, hsa-miR-892c-5p, hsa-miR-4257, hsa-miR-4311, hsa-miR-4725-3p, hsa-miR-449b-3p, hsa-miR-184, hsa-miR-1255a, hsa-miR-3975, hsa-miR-3942-3p, hsa-miR-6815-5p, hsa-miR-506-3p, hsa-miR-1183, hsa-miR-211-5p, hsa-miR-6871-3p, hsa-miR-613, hsa-miR-452-3p, hsa-miR-6820-3p, hsa-miR-26a-5p, hsa-miR-4484, hsa-miR-548a-3p, hsa-miR-6818-5p, hsa-miR-3689b-5p, hsa-miR-3976, hsa-miR-7108-3p,
hsa-miR-3651, hsa-miR-1224-5p, hsa-miR-4502, hsa-miR-145-3p, hsa-miR-4675, hsa-miR-770-5p, hsa-miR-6871-5p, hsa-miR-1305, hsa-miR-608, hsa-miR-214-3p, hsa-miR-4279, hsa-miR-5008-3p, hsa-miR-4638-5p, hsa-miR-4731-3p, hsa-miR-6817-3p, hsa-miR-221-3p, hsa-miR-5186, hsa-miR-99b-5p, hsa-miR-6796-3p, hsa-miR-8066, hsa-miR-1256, hsa-miR-556-3p, hsa-miR-122b-3p, hsa-miR-125a-5p, hsa-miR-4469,
hsa-miR-6788-5p, hsa-miR-647, hsa-miR-4492, hsa-miR-223-3p, hsa-miR-3691-3p, hsa-miR-651-5p, hsa-miR-423-3p, hsa-miR-302d-3p, hsa-miR-675-5p, hsa-miR-4529-5p, hsa-miR-4310, hsa-miR-627-3p, hsa-miR-17-3p, hsa-miR-517b-3p, hsa-miR-374b-5p, hsa-miR-548t-5p, hsa-miR-3934-5p, hsa-miR-5100, hsa-miR-514a-3p, hsa-miR-6770-5p, hsa-miR-4277, hsa-miR-128-3p, hsa-miR-657, hsa-miR-29a-3p, hsa-miR-6864-3p,
hsa-miR-6859-5p, hsa-miR-6132, hsa-miR-6499-3p, hsa-miR-4999-5p, hsa-miR-1827, hsa-miR-6849-3p, hsa-miR-4449, hsa-miR-6739-5p, hsa-miR-6873-5p, hsa-miR-1271-5p, hsa-miR-4669, hsa-miR-140-3p, hsa-miR-1204, hsa-miR-4322, hsa-miR-494-3p, hsa-miR-3153, hsa-miR-4266, hsa-miR-5586-5p, hsa-miR-6821-5p, hsa-miR-3978, hsa-miR-1251-3p, hsa-miR-6799-5p, hsa-miR-216a-3p, hsa-miR-1179, hsa-miR-6883-5p,
hsa-miR-1238-3p, hsa-miR-4485-5p, hsa-miR-4328, hsa-miR-8077, hsa-miR-4789-5p, hsa-miR-1226-5p, hsa-let-7e-5p, hsa-miR-98-5p, hsa-miR-4726-3p, hsa-miR-18a-3p, hsa-miR-21-3p, hsa-miR-3666, hsa-miR-4648, hsa-miR-6501-5p, hsa-miR-1228-3p, hsa-miR-1909-3p, hsa-miR-6801-5p, hsa-miR-206, hsa-miR-561-5p, hsa-miR-596, hsa-miR-138-5p, hsa-miR-3123, hsa-miR-6783-3p, hsa-miR-4644, hsa-miR-935,
hsa-miR-767-3p, hsa-miR-3944-5p, hsa-miR-548k, hsa-miR-3935, hsa-miR-6838-3p, hsa-miR-5590-3p, hsa-miR-5007-3p, hsa-miR-3941, hsa-miR-6510-3p, hsa-miR-603, hsa-miR-301b-3p, hsa-miR-5588-5p, hsa-miR-376a-3p, hsa-miR-6769a-3p, hsa-miR-4516, hsa-miR-664a-5p, hsa-miR-6836-3p, hsa-miR-6836-5p, hsa-miR-3141, hsa-miR-548l, hsa-miR-100-5p, hsa-miR-4273, hsa-miR-6800-5p, hsa-miR-34b-3p, hsa-miR-3620-5p,
hsa-miR-219b-3p, hsa-miR-670-3p, hsa-miR-1306-5p, hsa-miR-378c, hsa-miR-3689a-3p, hsa-miR-6079, hsa-miR-6886-3p, hsa-miR-27b-5p, hsa-miR-6839-3p, hsa-miR-548ba, hsa-miR-941, hsa-miR-7160-3p, hsa-miR-5581-5p, hsa-miR-122-5p, hsa-miR-513a-3p, hsa-miR-6505-3p, hsa-miR-1203, hsa-miR-378d, hsa-miR-367-5p, hsa-miR-5011-5p, hsa-miR-4497, hsa-miR-190a-3p, hsa-miR-5683, hsa-miR-6823-3p, hsa-miR-6736-3p,
hsa-miR-6784-3p, hsa-miR-4645-5p, hsa-miR-940, hsa-miR-6506-5p, hsa-miR-4740-5p, hsa-miR-4768-5p, hsa-miR-1825, hsa-miR-8079, hsa-miR-4723-3p, hsa-miR-4756-5p, hsa-miR-600, hsa-miR-6806-3p, hsa-miR-6804-3p, hsa-miR-1269a, hsa-miR-4688, hsa-miR-6511a-3p, hsa-miR-4251, hsa-miR-450a-2-3p, hsa-let-7c-5p, hsa-miR-4507, hsa-miR-5189-5p, hsa-miR-3151-5p, hsa-miR-323a-5p, hsa-miR-762, hsa-miR-5088-3p,
hsa-miR-4716-3p, hsa-miR-3973, hsa-miR-1283, hsa-miR-1304-5p, hsa-miR-4423-3p, hsa-miR-6752-3p, hsa-miR-4793-5p, hsa-miR-205-5p, hsa-miR-6785-5p, hsa-miR-1182, hsa-miR-4760-5p, hsa-miR-6737-3p, hsa-miR-6500-3p, hsa-miR-3655, hsa-miR-4480, hsa-miR-373-3p, hsa-miR-891b, hsa-miR-4672, hsa-miR-4465, hsa-miR-4739, hsa-miR-302d-5p, hsa-miR-6780b-5p, hsa-miR-548az-3p, hsa-miR-342-5p, hsa-miR-548p,
hsa-miR-1234-3p, hsa-miR-5195-3p, hsa-miR-302e, hsa-miR-4498, hsa-miR-6879-5p, hsa-miR-1286, hsa-miR-337-3p, hsa-miR-367-3p, hsa-miR-324-5p, hsa-miR-642a-5p, hsa-miR-513c-3p, hsa-miR-7854-3p, hsa-miR-513a-5p, hsa-miR-4638-3p, hsa-miR-204-5p, hsa-miR-198, hsa-miR-3131, hsa-miR-2114-5p, hsa-miR-6730-3p, hsa-miR-4261, hsa-miR-6754-5p, hsa-miR-378f, hsa-miR-10b-3p, hsa-miR-1295b-3p, hsa-miR-616-3p,
hsa-miR-3192-5p, hsa-let-7b-5p, hsa-miR-6512-3p, hsa-miR-23a-5p, hsa-miR-550a-3p, hsa-miR-517c-3p, hsa-miR-655-5p, hsa-miR-6750-5p, hsa-miR-6814-5p, hsa-miR-369-3p, hsa-miR-1260b, hsa-miR-28-5p, hsa-miR-545-3p, hsa-miR-10b-5p, hsa-miR-128-2-5p, hsa-miR-29b-1-5p, hsa-miR-6895-3p, hsa-miR-5191, hsa-miR-4524b-3p, hsa-miR-6795-3p, hsa-miR-6776-5p, hsa-miR-339-5p, hsa-miR-3672, hsa-miR-584-3p, hsa-miR-548aj-5p,
hsa-miR-6730-5p, hsa-miR-656-5p, hsa-miR-450a-5p, hsa-miR-638, hsa-miR-6790-3p, hsa-miR-582-5p, hsa-miR-4695-3p, hsa-miR-4758-3p, hsa-miR-6894-3p, hsa-miR-3611, hsa-miR-6130, hsa-miR-142-5p, hsa-miR-2052, hsa-miR-4437, hsa-miR-4524b-5p, hsa-miR-328-3p, hsa-miR-676-5p, hsa-miR-548as-3p, hsa-miR-5584-5p, hsa-miR-2355-5p, hsa-miR-3928-3p, hsa-miR-6829-5p, hsa-miR-1910-3p, hsa-miR-4687-5p, hsa-miR-4446-5p,
hsa-miR-421, hsa-miR-6848-3p, hsa-miR-1909-5p, hsa-miR-224-5p, hsa-miR-200a-3p, hsa-miR-8069, hsa-miR-6845-3p, hsa-miR-6847-3p, hsa-miR-9-3p, hsa-miR-4455, hsa-miR-4713-5p, hsa-miR-3671, hsa-miR-4452, hsa-miR-6720-5p, hsa-miR-194-5p, hsa-miR-509-3-5p, hsa-miR-6756-3p, hsa-miR-2682-5p, hsa-miR-4746-3p, hsa-miR-192-5p, hsa-miR-2278, hsa-miR-3605-5p, hsa-miR-6811-5p, hsa-miR-564, hsa-miR-210-3p,
hsa-miR-548ac, hsa-miR-4704-3p, hsa-miR-548ag, hsa-miR-449c-5p, hsa-miR-4731-5p, hsa-miR-5693, hsa-miR-5009-5p, hsa-miR-5197-3p, hsa-miR-7851-3p, hsa-miR-99a-5p, hsa-miR-4729, hsa-miR-4776-3p, hsa-miR-4433a-3p, hsa-miR-617, hsa-miR-605-5p, hsa-miR-93-5p, hsa-miR-181c-5p, hsa-miR-4300, hsa-miR-6819-5p, hsa-miR-543, hsa-miR-552-3p, hsa-miR-548o-5p, hsa-miR-146a-5p, hsa-miR-548e-5p, hsa-miR-4282,
hsa-miR-4755-5p, hsa-miR-8060, hsa-miR-324-3p, hsa-miR-4763-3p, hsa-miR-30e-3p, hsa-miR-4524a-3p, hsa-miR-548c-5p, hsa-miR-378b, hsa-miR-574-5p, hsa-miR-153-5p, hsa-miR-4641, hsa-miR-429, hsa-miR-378e, hsa-miR-1180-3p, hsa-miR-21-5p, hsa-miR-449b-5p, hsa-miR-7110-5p, hsa-miR-520f-3p, hsa-miR-3689d, hsa-miR-3191-5p, hsa-miR-4802-3p, hsa-miR-16-2-3p, hsa-miR-3140-5p, hsa-miR-1226-3p, hsa-miR-132-5p,
hsa-miR-2110, hsa-miR-3199, hsa-miR-4781-3p, hsa-miR-1245b-5p, hsa-miR-155-5p, hsa-miR-3160-5p, hsa-miR-6508-5p, hsa-miR-885-3p, hsa-miR-622, hsa-miR-3150a-3p, hsa-miR-635, hsa-miR-4763-5p, hsa-miR-4324, hsa-miR-1269b, hsa-miR-4751, hsa-miR-1914-3p, hsa-miR-455-5p, hsa-miR-6741-3p, hsa-miR-6743-5p, hsa-miR-489-3p, hsa-miR-147a, hsa-miR-6891-5p, hsa-miR-3119, hsa-miR-216b-5p, hsa-miR-6732-3p,
hsa-miR-6817-5p, hsa-miR-329-5p, hsa-miR-196a-3p, hsa-miR-520b-3p, hsa-miR-5010-3p, hsa-miR-7150, hsa-miR-149-5p, hsa-miR-3616-3p, hsa-miR-4433b-3p, hsa-miR-6513-3p, hsa-miR-1229-3p, hsa-miR-541-5p, hsa-miR-4278, hsa-miR-4741, hsa-miR-6749-3p, hsa-miR-4794, hsa-miR-6129, hsa-miR-6854-5p, hsa-miR-4478, hsa-miR-514b-3p, hsa-miR-330-3p, hsa-miR-143-3p, hsa-miR-130a-3p, hsa-miR-299-5p, hsa-miR-378h,
hsa-miR-122b-5p, hsa-miR-6780b-3p, hsa-miR-4487, hsa-miR-7843-3p, hsa-miR-4319, hsa-miR-644a, hsa-miR-5192, hsa-miR-93-3p, hsa-miR-5571-3p, hsa-miR-6892-3p, hsa-miR-545-5p, hsa-miR-124-3p, hsa-miR-8083, hsa-miR-7158-3p, hsa-miR-8064, hsa-miR-5582-5p, hsa-miR-3663-3p, hsa-miR-3689b-3p, hsa-miR-4665-5p, hsa-miR-3614-5p, hsa-miR-524-3p, hsa-miR-3195, hsa-miR-5009-3p, hsa-miR-4323, hsa-miR-4297,
hsa-miR-7515, hsa-miR-6865-5p, hsa-miR-6846-5p, hsa-miR-4760-3p, hsa-miR-6750-3p, hsa-miR-450b-5p, hsa-miR-181a-5p, hsa-miR-769-5p, hsa-miR-129-5p, hsa-miR-138-2-3p, hsa-miR-4439, hsa-miR-590-3p, hsa-miR-645, hsa-miR-642b-5p, hsa-miR-1250-5p, hsa-miR-4755-3p, hsa-miR-148a-5p, hsa-miR-3681-3p, hsa-miR-5089-5p, hsa-miR-1298-3p, hsa-miR-6876-5p, hsa-miR-4663, hsa-miR-4781-5p, hsa-miR-4696, hsa-miR-4430,
hsa-miR-6782-5p, hsa-miR-651-3p, hsa-miR-580-3p, hsa-miR-6811-3p, hsa-miR-378i, hsa-miR-518d-3p, hsa-miR-7846-3p, hsa-miR-3682-3p, hsa-miR-4801, hsa-miR-4662b, hsa-miR-374a-3p, hsa-miR-218-2-3p, hsa-miR-320a-3p, hsa-miR-6125, hsa-miR-548ak, hsa-miR-518a-5p, hsa-miR-6753-5p, hsa-miR-410-3p, hsa-miR-3689c, hsa-miR-1200, hsa-miR-8062, hsa-miR-3652, hsa-miR-3174, hsa-miR-3157-5p, hsa-miR-6857-3p,
hsa-miR-496, hsa-miR-3916, hsa-miR-361-3p, hsa-miR-4524a-5p, hsa-miR-297, hsa-miR-3650, hsa-miR-539-5p, hsa-miR-3165, hsa-miR-4679, hsa-miR-6786-5p, hsa-miR-4468, hsa-miR-186-5p, hsa-miR-5000-5p, hsa-miR-4723-5p, hsa-miR-4692, hsa-miR-3124-3p, hsa-miR-939-5p, hsa-let-7g-3p, hsa-miR-6801-3p, hsa-miR-6798-5p, hsa-miR-599, hsa-miR-3613-5p, hsa-miR-6826-3p, hsa-miR-4742-3p, hsa-miR-3613-3p,
hsa-miR-7111-3p, hsa-miR-548am-5p, hsa-miR-548v, hsa-miR-4677-3p, hsa-miR-6807-3p, hsa-miR-744-3p, hsa-miR-495-3p, hsa-miR-4769-3p, hsa-miR-106b-5p, hsa-miR-4463, hsa-miR-422a, hsa-miR-7-1-3p, hsa-miR-4262, hsa-miR-567, hsa-miR-302a-3p, hsa-miR-6873-3p, hsa-miR-365a-5p, hsa-miR-4718, hsa-miR-663b, hsa-miR-3065-3p, hsa-miR-483-3p, hsa-miR-548ar-3p, hsa-miR-888-5p, hsa-miR-6727-3p, hsa-miR-302c-3p,
hsa-miR-4642, hsa-miR-3927-3p, hsa-miR-766-3p, hsa-miR-615-3p, hsa-miR-370-5p, hsa-miR-6771-5p, hsa-miR-6791-5p, hsa-miR-3156-3p, hsa-miR-548au-5p, hsa-miR-2276-5p, hsa-miR-4447, hsa-miR-6838-5p, hsa-miR-1275, hsa-miR-548au-3p, hsa-miR-5007-5p, hsa-miR-576-5p, hsa-miR-4651, hsa-miR-302f, hsa-miR-3910, hsa-miR-4424, hsa-miR-7977, hsa-miR-8485, hsa-miR-518e-3p, hsa-miR-515-5p, hsa-miR-504-3p,
hsa-let-7e-3p, hsa-miR-302c-5p, hsa-miR-6875-3p, hsa-miR-5694, hsa-miR-454-3p, hsa-miR-296-3p, hsa-miR-7110-3p, hsa-miR-141-3p, hsa-miR-6791-3p, hsa-miR-4422, hsa-miR-5579-3p, hsa-miR-5190, hsa-miR-6802-5p, hsa-miR-3127-3p, hsa-miR-7853-5p, hsa-miR-4687-3p, hsa-miR-1270, hsa-miR-4728-3p, hsa-miR-556-5p, hsa-miR-548az-5p, hsa-miR-658, hsa-miR-520c-3p, hsa-miR-624-5p, hsa-miR-548ah-5p, hsa-miR-3130-3p,
hsa-miR-7847-3p, hsa-miR-6757-3p, hsa-miR-4495, hsa-miR-188-3p, hsa-miR-372-3p, hsa-miR-548ax, hsa-miR-23b-3p, hsa-miR-4494, hsa-miR-7107-5p, hsa-miR-6829-3p, hsa-miR-3622a-5p, hsa-miR-30c-2-3p, hsa-miR-1224-3p, hsa-miR-3675-3p, hsa-miR-4711-5p, hsa-miR-9-5p, hsa-miR-637, hsa-miR-199a-3p, hsa-miR-520f-5p, hsa-miR-376a-5p, hsa-miR-7-5p, hsa-miR-3189-3p, hsa-miR-7155-5p, hsa-miR-526b-5p, hsa-miR-629-3p,
hsa-miR-6843-3p, hsa-miR-4446-3p, hsa-miR-152-3p, hsa-miR-15a-3p, hsa-miR-8067, hsa-miR-619-3p, hsa-miR-1249-5p, hsa-miR-6832-5p, hsa-miR-4756-3p, hsa-miR-4477a, hsa-miR-4503, hsa-miR-765, hsa-miR-3661, hsa-miR-4643, hsa-miR-888-3p, hsa-miR-208b-5p, hsa-miR-4510, hsa-miR-3925-3p, hsa-miR-4292, hsa-miR-1908-5p, hsa-miR-1236-3p, hsa-miR-6502-3p, hsa-miR-4493, hsa-miR-4682, hsa-miR-943,
hsa-miR-106a-5p, hsa-miR-432-3p, hsa-miR-6800-3p, hsa-miR-6830-5p, hsa-miR-7112-3p, hsa-miR-103a-3p, hsa-miR-365b-5p, hsa-miR-4435, hsa-miR-190a-5p, hsa-miR-374b-3p, hsa-miR-4778-5p, hsa-miR-361-5p, hsa-miR-6819-3p, hsa-miR-4327, hsa-miR-30c-1-3p, hsa-miR-4757-5p, hsa-miR-500a-5p, hsa-miR-183-3p, hsa-miR-3190-5p, hsa-miR-604, hsa-miR-3148, hsa-miR-548bb-5p, hsa-miR-6501-3p, hsa-miR-873-3p, hsa-miR-4778-3p,
hsa-miR-4652-3p, hsa-miR-181b-5p, hsa-miR-766-5p, hsa-miR-548av-5p, hsa-miR-7152-3p, hsa-miR-8057, hsa-miR-4747-5p, hsa-miR-623, hsa-miR-5591-3p, hsa-miR-6762-5p, hsa-miR-6133, hsa-miR-6807-5p, hsa-miR-3155b, hsa-miR-4444, hsa-miR-6732-5p, hsa-miR-577, hsa-miR-6742-3p, hsa-miR-668-3p, hsa-miR-3606-3p, hsa-miR-5690, hsa-miR-615-5p, hsa-miR-4738-5p, hsa-miR-548c-3p, hsa-miR-4258, hsa-miR-4647,
hsa-miR-302b-3p, hsa-miR-4659a-5p, hsa-miR-20b-3p, hsa-miR-4520-5p, hsa-miR-548f-3p, hsa-miR-4271, hsa-miR-101-3p, hsa-miR-6077, hsa-miR-3960, hsa-miR-6780a-3p, hsa-miR-652-3p, hsa-miR-4701-5p, hsa-miR-3913-5p, hsa-miR-125a-3p, hsa-miR-5586-3p, hsa-miR-8052, hsa-miR-190b-5p, hsa-miR-593-3p, hsa-miR-30d-5p, hsa-miR-6131, hsa-miR-6809-3p, hsa-miR-548s, hsa-miR-3197, hsa-miR-215-3p, hsa-miR-6778-3p,
hsa-miR-503-5p, hsa-miR-1260a, hsa-miR-4667-5p, hsa-miR-6844, hsa-miR-518f-3p, hsa-miR-944, hsa-miR-584-5p, hsa-miR-376a-2-5p, hsa-miR-371b-3p, hsa-miR-200c-3p, hsa-miR-548h-5p, hsa-miR-6889-5p, hsa-miR-663a, hsa-miR-1255b-5p, hsa-miR-4508, hsa-miR-181d-5p, hsa-miR-4762-3p, hsa-miR-5582-3p, hsa-miR-580-5p, hsa-miR-511-3p, hsa-miR-6751-3p, hsa-miR-4728-5p, hsa-miR-6781-5p, hsa-miR-4727-3p, hsa-miR-548h-3p,
hsa-miR-340-3p, hsa-miR-29c-3p, hsa-miR-8087, hsa-miR-6752-5p, hsa-miR-107, hsa-miR-1343-5p, hsa-miR-6516-3p, hsa-miR-1289, hsa-miR-1278, hsa-miR-32-3p, hsa-miR-1245a, hsa-miR-6813-5p, hsa-miR-193a-3p, hsa-miR-5687, hsa-miR-6516-5p, hsa-miR-4745-5p, hsa-miR-6894-5p, hsa-miR-3940-5p, hsa-miR-4727-5p, hsa-miR-4691-3p, hsa-miR-4523, hsa-miR-4678, hsa-miR-520d-3p, hsa-miR-6825-5p, hsa-miR-548d-5p,
hsa-miR-2392, hsa-miR-874-3p, hsa-miR-5681a, hsa-miR-4699-3p, hsa-miR-4518, hsa-miR-532-3p, hsa-miR-3202, hsa-miR-125b-5p, hsa-miR-132-3p, hsa-miR-30a-5p, hsa-miR-6090, hsa-miR-3136-5p, hsa-miR-22-5p, hsa-miR-3185, hsa-miR-3679-5p, hsa-miR-625-5p, hsa-miR-6081, hsa-miR-512-5p, hsa-miR-4735-5p, hsa-miR-3664-3p, hsa-miR-29a-5p, hsa-miR-6832-3p, hsa-miR-1248, hsa-miR-484, hsa-miR-6812-5p,
hsa-miR-520g-3p, hsa-miR-4780, hsa-miR-216b-3p, hsa-miR-193b-5p, hsa-miR-8055, hsa-miR-548ae-5p, hsa-miR-4274, hsa-miR-519e-5p, hsa-miR-4671-3p, hsa-miR-3529-3p, hsa-miR-378a-5p, hsa-miR-134-3p, hsa-miR-362-3p, hsa-miR-140-5p, hsa-miR-597-3p, hsa-miR-221-5p, hsa-miR-151b, hsa-miR-212-5p, hsa-miR-4700-5p, hsa-miR-1913, hsa-miR-449a, hsa-miR-3662, hsa-miR-5006-3p, hsa-miR-5680, hsa-miR-1910-5p,
hsa-miR-505-3p, hsa-miR-6721-5p, hsa-miR-4786-5p, hsa-miR-363-5p, hsa-miR-144-5p, hsa-miR-4698, hsa-miR-6739-3p, hsa-miR-624-3p, hsa-miR-628-5p, hsa-miR-4474-5p, hsa-miR-4656, hsa-miR-1292-3p, hsa-miR-4716-5p, hsa-miR-3160-3p, hsa-miR-3934-3p, hsa-miR-7153-3p, hsa-miR-650, hsa-miR-330-5p, hsa-miR-4649-3p, hsa-miR-4476, hsa-miR-590-5p, hsa-miR-374c-5p, hsa-miR-1185-5p, hsa-miR-8075, hsa-let-7d-5p

microRNA set: nuclear envelope (GO:0005635)
